Organism: Homo sapiens
Source: Harmonizome dataset GO Biological Process Annotations 2015
Set type: biological process

Genes (300):
CSF1R, GCM1, ACVRL1, IFT57, CD44, PAX2, FOXF1, SUFU, ARL13B, CITED1, NKX2-5, MYC, CELSR1, MED1, PSEN1, DDR1, LAMA1, CCDC40, ILK, EPB41L5, NOTCH4, EDN1, VANGL2, FGF2, TP63,
NKX3-1, LIN7C, PLXND1, IGF1, ESR1, HNF1B, CSK, SERPINB5, MIB1, RSPO3, TBXT, GATAD2A, KDM2B, SALL1, FOXA2, PRKX, PLXNA1, TBX3, GPC3, MEGF8, FGFR3, TFAP2C, ESR2, RASIP1, DAG1,
WNT4, CXCR4, SEMA5A, VDR, PCDH8, DVL1, SFRP5, NOTCH2, IL6, DLG1, HOXA13, WNT9B, GRSF1, HRAS, C2CD3, SOX9, NODAL, B4GALT1, HHEX, TACSTD2, CTNNBIP1, WNT3A, PKD1, GLI2, KRT6A,
GZF1, PGF, GRB2, NRAS, ETV4, SETDB2, LEF1, SLIT2, CTNNB1, SFRP2, LBX1, DLL1, PSPN, KRT16, NPNT, RARG, DNAAF19, WT1, FEM1B, LGR4, TNC, PITX2, SIX1, CXCR2, PXN,
BBS4, TBX18, PRKD2, TBX20, FZD5, VEGFA, VEGFC, HAND1, FOXC2, WNT1, OVOL2, MATK, GLI3, TGFB1, PBX1, STK4, DNAAF1, ENG, NRARP, LRP6, KDF1, RBPJ, BBS5, PLOD3, GATA3,
HES1, SMAD4, GATA4, YAP1, IGF1R, NOTCH1, CCDC39, ACVR1, NR3C1, PML, WNT11, SOX2, KDR, TEAD2, AREG, NCOA3, CRYGS, PGR, MMP14, CA2, FLT1, EPHA2, NFATC3, FRS2, ADAMTS16,
AGT, PROX1, ZIC3, SOX17, FGF7, EGFR, GDF2, ADM, HOXB4, SEMA3A, TRIM28, BBS7, HIF1A, SCRIB, ARHGAP12, HOXD11, SOCS3, KRAS, DCHS1, HHIP, KLK14, FREM2, GNA13, BCL2, IFT172,
MEF2C, SHH, HOXA5, CTSZ, SOX11, JAG1, PDX1, SOX8, FGFR1, IFT52, BMP7, CHUK, GREM1, CXCL12, LHX1, IHH, RSPO2, ALDH1A3, NOG, MTSS1, SPINT1, GDF7, HES5, FOXH1, EDNRA,
WNT5A, MKKS, BMP4, SFRP1, PHB2, LUZP1, ALDH1A2, GDNF, PAK1, WNT10A, FGF10, SRF, FGF8, IL10, HAND2, KLF4, HOXA11, FOXN4, FRAS1, RBM15, NDRG4, CFL1, VCL, SEMA3E, NTN1,
CA9, PTK7, SLC12A2, SMAD3, RDH10, PAX8, KLHL3, BMP2, FOXA1, FRZB, SEMA3C, LRP5, MET, DLG5, PTCH1, HOXB13, MESP1, CYP7B1, STAT5A, DICER1, TFAP2A, MSX2, CECR2, LAMA5, TIMELESS,
SOSTDC1, TGFB1I1, TGFBR2, NRP1, CSNK2B, CSF1, CCM2, DLL4, SMARCA4, TBX4, BTRC, CTSH, NFATC4, TBX1, SOX18, CCL11, TBX5, WNK4, SMO, MICAL2, NPHP3, EGF, OSR1, EYA1, PDGFB,
CLIC4, PPP1CA, GBX2, FOXD1, PHACTR4, NKX2-1, GJA1, FAT4, HOXB2, HOXD13, DVL2, TCF21, JAG2, FGFR2, MYCN, SRC, PALS1, WNT6, AHI1, STIL, PKD2, RYR2, COL4A1, MKS1, TGM2

Gene set: morphogenesis of an epithelium
The process in which the anatomical structures of epithelia are generated and organized. An epithelium consists of closely packed cells arranged in one or more layers, that covers the outer surfaces of the body or lines any internal cavity or tube. (Gene Ontology, GO_0002009)
Link: http://amigo.geneontology.org/amigo/term/GO:0002009
